microRNA set: callose deposition in cell wall (GO:0052543)
Species: Arabidopsis thaliana
Database: miEAA, GO Annotations indirect mature

microRNAs (3):
ath-miR160a-5p, ath-miR160b, ath-miR160c-5p
